15814643-Table3
Homo sapiens, Harmonizome dataset GeneSigDB Published Gene Signatures

Study: PMID:15814643
Link: http://genesigdb.org/genesigdb/signaturedetail.jsp?signatureId=15814643-Table3
Set type: PubMedID
Association: gene-PubMedID associations by PubMedID of publication reporting gene signature
Measurement: association by data aggregation

Genes (47):
- AMPD2 (adenosine monophosphate deaminase 2)
- ANAPC7 (anaphase promoting complex subunit 7)
- C18orf54 (chromosome 18 open reading frame 54)
- CACYBP (calcyclin binding protein)
- CDC37 (cell division cycle 37, HSP90 cochaperone)
- CRNKL1 (crooked neck pre-mRNA splicing factor 1)
- CUL9 (cullin 9)
- DBI (diazepam binding inhibitor, acyl-CoA binding protein)
- EPS8L1 (EPS8 signaling adaptor L1)
- EPSTI1 (epithelial stromal interaction 1)
- FBXO45 (F-box protein 45)
- GON7 (GON7 subunit of KEOPS complex)
- HIBADH (3-hydroxyisobutyrate dehydrogenase)
- HMGCS1 (3-hydroxy-3-methylglutaryl-CoA synthase 1)
- KLHL3 (kelch like family member 3)
- LSM3 (LSM3 homolog, U6 small nuclear RNA and mRNA degradation associated)
- MAFB (MAF bZIP transcription factor B)
- MAP2K3 (mitogen-activated protein kinase kinase 3)
- MKNK1 (MAPK interacting serine/threonine kinase 1)
- MOV10 (Mov10 RNA helicase)
- NAA30 (N-alpha-acetyltransferase 30, NatC catalytic subunit)
- NARS2 (asparaginyl-tRNA synthetase 2, mitochondrial)
- NCOR2 (nuclear receptor corepressor 2)
- NUF2 (NUF2 component of NDC80 kinetochore complex)
- PDE1B (phosphodiesterase 1B)
- PHKA2 (phosphorylase kinase regulatory subunit alpha 2)
- RACGAP1 (Rac GTPase activating protein 1)
- RAD1 (RAD1 checkpoint DNA exonuclease)
- RAD51AP1 (RAD51 associated protein 1)
- RASL11B (RAS like family 11 member B)
- RELA (RELA proto-oncogene, NF-kB subunit)
- RUMY4 (RUMY family member 4)
- SKP2 (S-phase kinase associated protein 2)
- SLC16A3 (solute carrier family 16 member 3)
- SRP19 (signal recognition particle 19)
- ST6GALNAC6 (ST6 N-acetylgalactosaminide alpha-2,6-sialyltransferase 6)
- TCTA (T cell leukemia translocation altered)
- TFIP11 (tuftelin interacting protein 11)
- TMEM97 (transmembrane protein 97)
- TOP2A (DNA topoisomerase II alpha)
- TPD52L2 (TPD52 like 2)
- TRABD (TraB domain containing)
- TRMT1 (tRNA methyltransferase 1)
- TSC2 (TSC complex subunit 2)
- UBQLN2 (ubiquilin 2)
- ZBTB48 (zinc finger and BTB domain containing 48)
- ZNF827 (zinc finger protein 827)
